molecular
Homo sapiens, Harmonizome dataset GeneRIF Biological Term Annotations

Set type: biological term
Association: gene-biological term associations from literature-supported statements describing functions of genes
Measurement: association by literature curation

Genes (2897):
IL2, CRYGC, HRAS, UROS, BCL2L12, MIR221, PRL, SLC9A1, PLG, TRAF3, BLOC1S1, ASPM, UBE2G2, FOXG1, HDLBP, MAPKAPK5, TWIST2, EFNA1, REM2, ASGR1, SELENOW, ARAP1, PDPN, POLG, PFKM,
PLEKHA3, PAK5, PTPN22, SLC15A1, ADIPOQ, XRCC3, MMP12, SNX33, PALB2, BCL10, GHRL, MYO7A, PIM1, YBX1, MIR367, ATF2, ERVW-1, ADM, RRM2, DTX4, TPM3, DSG1, FKBP4, USP22, WHRN,
SNCA, KIR2DL1, CR1, NVL, NUP160, CCNE1, PPP1CA, ADAM33, NR4A2, PAX6, GTF2A2, CST3, TUT4, HRH1, PPBP, RLN2, MAGEL2, PLAG1, XPC, CDK2, CORIN, HLA-DRA, RYR1, GH1, TARDBP,
PAX8, HMGN1, CCAR2, ACSL3, CLCNKB, OAT, RAN, FMN2, NDRG1, SQSTM1, AIF1, CDH1, KCNJ12, GRIN2D, CDC37, DNAJC14, APOA1, HDAC7, TFF3, CLEC4D, TRD, ITGB2, MFSD8, HAMP, PNPLA2,
VEGFA, MIR214, NGF, PLCG1, VPS35, BMF, ADAMTSL2, PGF, FRS2, CYP2R1, CSPG4, ADRA2B, KLC4, CARM1, CDC45, PXN, LAT, MSN, GSTP1, TAF15, ACAN, PIN1, PTPRO, SPARC, EDA,
GUCY2D, MUTYH, RDX, CDH13, CDK6, ALDH2, BCR, CAMK2A, RUNX1T1, GSTK1, MIR421, ETV4, H4C16, PRKCH, OBSCN, FLT3, ITGAM, CX3CL1, CARD8, FLT1, COMP, ABCC3, PYCARD, DUX4L1, MIR593,
BEST1, YWHAQ, PAK1, TTF1, F11R, NPR1, ECRG4, DDB1, SYN2, IRS1, CDK1, PDGFC, VDAC1, TIMP3, ATXN8OS, PNPT1, DNAJC21, DLK1, IL31RA, MIR302B, CYP21A2, STX18, RHBDF1, DCK, GRK2,
CCR5, WNT4, FBLIM1, LMNB1, LIMD1, TP53BP2, SEPTIN9, CYP4A22, VIM, GSDME, FOXM1, TCP1, SCG5, SOD1, KCNJ11, GSTT2, SMCHD1, KCNMB1, USP6, TBX1, ASXL1, NPC1, TNIP2, MC3R, KCNK1,
HMBS, DYRK1A, ANGPTL2, VKORC1L1, CEP164, NEB, ATXN7, TFAP2A, CAMP, MCHR2, CRK, FGF7, HNRNPC, BRAF, DIRAS3, ATM, XPA, GRN, TBX3, RCAN3, DNM2, TAS2R16, SOX17, MIR99A, RCAN1,
SLC19A1, UCA1, ACO1, PDX1, KIF20B, ROBO1, TBXA2R, RARRES2, DDR2, SPTLC2, TUT7, CLEC4G, RXFP1, SUV39H1, CSNK2A1, SRPK1, CFL1, IGF1, TBK1, UVSSA, POT1, MCM2, CYP2D6, IGH, MT-CYB,
RAB1B, RXRA, TRPV1, RAD23A, HSF2, SRF, AAAS, MIOX, ANO5, NPHS1, RGS3, DBF4, MYH7, FOXO1, EWSR1, LTBR, USH2A, CGB3, SELL, NFE2, SPRR1B, AGTR1, CD82, CDK4, MBL2,
CFLAR, KCND3, SMO, ID1, OSR1, MIR128-2, CPB2, MYDGF, F2RL2, MAPKAP1, HEY2, POLH, CD44, TGM1, ZNF37A, SIRT1, KIF3C, ARHGAP12, MC1R, SCGN, AQP3, GRB10, TG, LHX3, KCNH2,
FGB, CPSF3, SYTL5, GBE1, SNX9, RARS2, DICER1, LAMA2, DSG2, MIRLET7C, FOXH1, MLANA, ALB, ZNF461, AICDA, CRYGS, RGS9, CYBB, GIPC2, IDH1, GGTA1P, MAP3K5, GCM1, CTAG1B, IGSF8,
SLC1A5, CTLA4, ALDH1B1, PPP3CA, FERMT1, CDK5R1, CD52, KDELR1, ORM1, OGG1, VOPP1, PLET1, TBXT, C1QB, MYH3, SRD5A2, NF1, TMEM70, TACR1, VCL, PARK7, UBR1, DKC1, DAOA, CDKN1A,
THBS1, CACNA1B, TRPC4, LPAR1, IGFBP2, DIXDC1, AGR2, GLCE, RB1, ASNS, CAMK4, NLRP2, MFGE8, MAF, APOBR, MYBPC1, CGA, SLC22A8, KLF1, CHRNA6, PRKCE, ADAMDEC1, PIGO, MCCC2, KCTD9,
KIF17, TCF7L2, GPR183, MAP2, COL27A1, SULT2A1, CBY1, THRSP, HBB, P2RY2, KIR2DL3, GPR139, PPIL4, NHERF1, RACK1, MIR107, CNKSR3, TIMP2, BAP1, MT-ND6, DES, MIRLET7G, PGK1, FASN, JAG2,
RPGR, ITGB1, NUP153, MED26, PPP1R8, RP1, HDAC1, RPS6KB1, IL18, DHDDS, GMNN, NUCLEOLIN, CXCR4, RBM15, HTT, EIF5A, GPNMB, DDB2, SFTPD, MIR198, F12, TPMT, TNFAIP6, SFRP2, FLNA,
RUNX3, ENTPD5, ERN2, SCYL1, TMPRSS2, FOXN1, TACC1, EGR2, HSD17B4, HMGA2, PLCH1, CBX2, EPAS1, PTN, RD3, ITSN1, MGMT, REG1A, FFAR4, EED, RORC, ASS1, CNDP1, COLQ, SNAI2,
TNNT2, CHRNA7, PELP1, ESCO1, SERPIND1, CDKL5, DSC2, ABCA4, COL15A1, SCG2, ATF1, TSHR, KISS1, MIR218-1, DEFA5, SYK, SPHK1, TFRC, LGR4, KARS1, CCNA2, TSPO, MMD, KIT, CSNK1D,
GCK, XRCC4, CPNE8, DEL22Q11.2, PHF1, CRADD, TOPBP1, EP300, GZMM, TRPV6, PIK3C2B, BRIP1, IDH2, EDN1, XRRA1, PDYN, EGLN1, TAGLN, SIVA1, AGGF1, RNASE3, MUCL1, GAPDH, CLU, ANXA1,
RETREG1, KCNA2, SLC25A15, ADAMTS13, NCF1, ERH, OSM, HOXB13, ACKR3, MT-TA, GRB7, CIITA, GLB1, BEX1, PTGS2, BHLHE40, PML, TPT1, STAT6, ZNF280D, IL10, GLA, RXFP2, STUB1, CIAPIN1,
SORL1, FTL, TES, HSPA4L, RAB27A, SLC18A2, SLC37A4, PHF2, MIR181A2, KDR, NOTCH2, CTSE, TNXA, COL11A2, SREBF1, CDYL, SERPINE2, XDH, PON1, VRK3, KCNE1, PKIB, MPP3, RPA1, TRIM39-RPP21,
NDOR1, SSTR5, DDX3X, MIR31, CLINT1, LRP1, MIR497, KRIT1, ERBB4, PIP, TK1, SMYD2, SYNPO, MAD2L1, TGM2, VPS39, EIF4H, CHCHD7, ALKBH2, RDH11, TRIM63, PYGO2, P4HTM, KCNJ10, PMP22,
RPE65, CYP7B1, MIR451A, SLC10A7, SIAH2, SLC9A3, MMP3, MDM4, TAS1R1, HTR1A, TLR7, KAT2A, AKIP1, PRKCB, PRND, KLRB1, FUS, FKBP10, RHOH, HTR2A, PPFIBP1, RTN4R, ANKS3, MIR132, SCN3B,
PRDX1, TUBA1B, ATR, PLS3, EBP, SLC39A4, STAT4, CKM, GJB2, TLR4, MIR195, CD47, GALK1, CD2AP, CDT1, GABRB3, F8, TGFBI, RTN3, HAS1, NOS3, UBB, NR0B1, RPS6, DKK3,
TWIST1, ZBTB33, MIR34A, POLL, VPS4B, CTSK, PAX2, TXNL4B, ACVR1, QRFP, ARHGAP24, RNF32, SEL1L, SLC19A2, CCND2, AIRE, TCF12, HADHB, IGF1R, MBP, KCNMB2, HSD17B1, TLR9, AKT2, ACO2,
SMARCA4, MRTFA, MYO10, BCL2L1, GLUL, CD1C, L3MBTL1, TNFSF11, ADAM23, THRB, SATB2, CDX2, SPTLC1, IFT80, IL13, UGCG, SLC29A1, HBA1, FABP2, JDP2, BIRC2, ANKRD18A, PRKDC, ANPEP, ADIPOR2,
ATXN10, PRSS1, GSTM1, POC1B, ATL1, ACE2, PROM1, ARHGDIB, MAP2K4, ABO, SEMG1, SPRY4-IT1, GSTA1, TAFAZZIN, CDKN2A, S100B, TOMM40, CYP11B1, F7, C1S, POU4F2, EXT1, GNAQ, KIF22, SNRNP70,
CNR2, PRDX2, WWTR1, DHX9, POSTN, ATXN1, UHRF1, PIK3C2A, CNGB3, MYBPC3, NUP88, COQ2, ACBD3, UBE2S, PCDH10, ESRRG, SALL4, OR51E1, PCMT1, TRPA1, UBE2D1, KCNQ2, EPB41, STRN, SLC22A1,
C5, NDRG2, ZFP36, MITF, BCAP31, LIPA, AFDN, APOC2, GPRC6A, CASQ2, ZNF804A, MIR130A, INSM1, FHL1, SHC1, ACTN1, SATB1, CAV1, HSP90AA1, TBC1D20, KCNIP2, SPOP, ZMYND10, MTSS1, TACR3,
FGFR2, TNFRSF11B, PPIE, SLC26A7, CCNB1, CHD6, SCN1A, GLRA1, G6PD, ACADVL, IL33R, LIMS2, GALNT10, PRLR, KRT9, PTPN13, GPX1, EPOR, ERCC1, CXCL12, UTS2R, MIR375, MC4R, FXYD1, LPO,
GGCX, NBR1, LMAN2, UNC119, PRDM5, GRM1, COL9A1, CNNM4, RPS3, IL7, RPS6KA6, MXI1, SERPINC1, CCR2, LOX, LEPR, CENPB, RAF1, ZFP91, TEFM, CTTN, HERPUD1, ERAP2, PANK1, RTKN,
CHKA, MIR2909, FRMD7, STAR, B2M, SLC39A1, FPR2, PPARGC1A, KEAP1, HTR1B, FTH1, B3GLCT, SMPD1, BRCA1, CDCP1, CTCFL, SNTN, STAT3, ANTXR2, RUNX1, FASLG, SMARCB1, PPP1R1C, BCAM, ATF5,
MIR212, SLC31A1, TNK2, TMEM106B, RRAD, NOD2, TRIM36, NOS2, RHOB, IGFBP3, GZMB, PRMT6, ADAM17, SLC26A4, HNF1A, BTK, ADRB2, ARSJ, BTRC, ATF4, TUSC2, DYSF, MMP8, FBL, HDAC2,
MAP3K14, PPBPP1, SOX10, CPS1, NKX2-1, KLHL12, VCAM1, CYP19A1, IKZF1, RET, RGS18, S1PR1, INS, PTPN11, NOG, ANGPT2, ALOX5, ARSI, DGUOK, TBC1D4, CYP11A1, NPHS2, SCN8A, FBN2, EMP3,
TBCE, HTRA1, HLA-DQB1, U2AF2, PPP2CA, GAS6, GATA1, NFKB1, ZFX, CRTAM, SSTR2, CTNNBL1, DCANP1, RB1CC1, PPARG, SNAI1, USP39, FHL3, DLG1, TSLP, FKBP8, DKK1, SDC4, AVP, PTPRC,
RASSF1, CKAP4, MIR128-1, TIRAP, MTOR, LGR5, CATSPER1, NR5A2, MT-TK, PTTG1, SLC25A20, ADORA3, SPTA1, PI4KA, FOXC1, IL4, CTSS, CLCN3, P2RX4, GTF2F2, TOP2A, SPDEF, TH, THBD, KLK6,
CAMK2D, CREM, TTR, LMNA, HVCN1, SMC1A, TEK, NRAS, IKBKE, WAS, SLC25A1, TRIM56, CD4, HOXB2, SERPINF1, KCNQ1, HTR3A, FBXW7, ATP7B, NOX4, TSPYL2, SCNN1A, IQGAP1, FANCG, GOLM1,
NAMPT, PIGA, PPIA, SBDS, KCNA5, TBX20, CFH, ATP5F1B, ADRB1, PARVB, ACAD8, HLA-G, MIR30C2, SDC1, APOB, TERT, SOX18, NGB, HMGN5, PHB1, SYT15, RCAN2, KIRREL2, TRAPPC9, KMT2A,
COL16A1, GDF1, IRF4, CDK5, LIN28B, RPTOR, KCNK9, KPNB1, GAA, ABCC1, RPS12, SYTL1, PHOX2B, FOXA2, SETX, IGF2, NPFF, CCL21, LATS1, TRAK2, IRF6, SLC1A1, ZFPM1, KLF15, MTCH2,
USF2, ABCC11, ABCC8, IL22, PORCN, CDX4, GALE, SLC25A13, VANGL1, TSN, CRKL, FANCD2, INSR, SYT13, THOC1, UBR5, PDLIM4, BMAL1, IL2RA, EDNRB, CLN3, GRIN2B, HFE, STK24, LETM1,
HSPA4, HSPD1, TNXB, LCT, DDX43, ID4, KMT2D, GJC1, ROMO1, IRAK1, ITPR1, EZH2, KIF11, BBC3, NCAM1, RHO, F11, CTNNBIP1, NAB2, AP2M1, ETV5, CHD1L, SP1, MAPK14, CD109,
PUS1, DOK7, MT-TI, ARRB2, PTH1R, MYO1A, MACF1, TLR1, MYH9, CRABP1, CASP10, DLD, S100A2, WFS1, HSPBAP1, VIPR1, SLC4A1, CBX5, ALX4, MTDH, KRT20, USP28, RPL11, MAPK1, EML4,
HMGN2, KCNIP4, SLC26A5, EGR1, MICAL2, NEWENTRY, NLRP4, PDE7B, PARVA, PAGE4, MYBBP1A, ACVRL1, MIR140, WDFY2, GNL3, IFNG, MIR150, PEX1, DCAF7, GCSAM, USP17L9P, TRA, NALCN, POU2F1, BOLA2,
PLA2G2A, VCP, PDCD1, ATP2A2, SKAP2, MKI67, SLC47A1, F3, DCD, L1CAM, SH2D1A, POMT2, PCOLCE, FOXP3, CDC6, DDR1, LORICRIN, NPAS4, FPGS, CD9, TYMS, MDFI, CRP, TLK1, ANKRD13C,
SRSF1, ELF5, CXCR6, PRKACG, TTN, TBL1XR1, CHRM2, KLF4, ANXA4, NOD1, RAC1, SETBP1, KRT19, NBL1, CRHR1, CYGB, FHL2, ATN1, GABRA1, ATP6V1B1, SPINK5, GABRR2, AFP, MIR190A, SLC22A6,
DCLRE1C, GHR, MBNL1, ITGA6, EPHA2, AKR1C2, PDGFB, GLS, AHR, NPS, GHSR, HBEGF, NEUROD1, XRCC1, VAPA, SRSF2, LPL, ME2, TNFRSF18, NACC1, HSPH1, PTPN1, LTA4H, ASZ1, GNAI2,
GATA5, STARD3, TK2, SAFB, UNG, GATA3, GIMAP4, S100A8, GJB4, SHANK3, CCN6, PRPS1, AKT1, NUPR1, ABCG5, HEBP1, FCGRT, PRKACA, BID, HNF1B, TRIB1, ASB8, MIR106B, TLR6, SIM2,
BSG, MCU, BIRC5, HSPA1A, ITGA4, CD40LG, MORC3, LCN2, MIR489, SIRPA, HLA-B, CD40, IL6ST, PKHD1, LRP6, PLAU, FOS, VRK1, VEGFD, ARHGAP20, TOP1, SGSH, CHM, BGN, RECQL,
IL24, NLRP12, PRKAA1, GMPR2, ECM1, COL1A2, FAM168A, LIF, BCHE, DNAJC10, B4GALNT4, OSTM1, DEGS1, SOX9, CYP1A2, C9orf72, GBA1, HMG20B, AURKB, MACC1, CRYBB1, ELN, CDA, GABARAP, TMX2,
S100A9, IRS2, C1GALT1C1, TMEM231, OGFR, FMR1, SLC14A1, DHRS2, HDAC8, CTBP1, STS, GALC, SKP2, NOS1, ATP7A, PIP4K2A, ATXN3, ALOX15, MEFV, AUH, EYA1, ALDH7A1, PRKN, SLC2A3, CEBPA,
NFKBIA, MIR26A1, SELPLG, PHB2, GLP1R, ABCB4, SFN, PEA15, CP, SPI1, CTNND1, LGALS3, MMP14, FGFR3, EBF1, MYH14, GARS1, CACNA1F, HADH, ROS1, ASPA, MAPK9, YWHAE, MIR34B, STK11,
S100A10, TRPM6, TNFRSF1A, PHF5A, AGL, CFHR4, MIR19A, GNAS, SKIL, FGF2, PIWIL1, USH1C, PAX3, PRKCI, BCL3, GAS5, HGF, RNLS, CENPT, MAP2K2, SCGB2A1, KLRD1, PCA3, BMP2, SCTR,
DPP4, TANK, ACAT1, S100A4, HM13, ALDOB, GABBR1, ATG5, ABCB5, P2RY6, PRICKLE4, TLK2, MAML2, AGER, POLB, SPIB, ZBP1, ZNF367, XIAP, LAMB3, TBX21, GMIP, FHIT, POU4F3, PMS2,
S1PR2, IL15, HNF4A, POLK, FBXL5, CDK9, C4BPA, CITED2, HMGA1, CLN5, CALCA, SDHD, GGH, EIF4G1, TNPO3, UCP3, GALT, APOBEC3G, OPN5, INSL3, NPM1, COL1A1, CDC34, APOA4, POR,
OPA1, CTNNB1, GCG, TSFM, MS4A1, CETP, FRAT1, LGALS3BP, ARFGEF2, DIABLO, SIAH1, FCGR2B, GALNT6, FREM1, NLRP3, IL23A, CYP11B2, SMN1, PPARA, UCHL1, TLR2, NFIB, ZFP36L2, H2AX, EPO,
CCNK, CRIPTO, TDG, TYROBP, HNMT, STAT2, SNCB, DEFA1, JAK2, MIR152, CCR6, B4GALNT2, DAG1, CALD1, WEE1, BMX, BUB1B, ITGA3, ARF5, CD248, CASR, UBE4B, RPRD1A, IL13RA2, CACNA1A,
BSCL2, MGAM, MTA3, AP1AR, RAB6B, MIR205, SLC17A1, MCM6, GP1BA, TRIB3, PPT1, MUC5AC, PROC, PLAC1, MMP26, MPHOSPH8, PTCH1, CLCN1, FXN, CDKN1B, ERG, IRF7, TRA2B, NEK3, SSB,
BAG3, MED1, PTK2B, VTCN1, ICAM1, SERPINA1, FGL2, PRDM9, FADD, HSPA9, EOMES, CALR, TET2, NIN, BCKDHA, SORT1, PITX3, MAGEA3, WDR36, PIK3R1, HMGCL, DRD3, HERC2, SCML1, MYD88,
CYLD, ESX1, HSPB6, IL6, ADIPOR1, GYPC, GTF2A1, DIO1, PKD1, CCDC88A, IDS, MIR544A, SMYD3, CDKN2B, MICA, TOR1AIP1, HYCC1, ADARB1, ALDH3A2, CST6, ESR2, MAX, CSF1R, LOXL4, NDRG3,
LDLR, ANK2, EYA3, HLA-DRB1, CXXC5, OPRL1, MCPH1, TGFB3, COL6A1, TNFSF14, ABCC2, FIP1L1, P2RX5, PIK3CG, FXYD3, GFM1, CBLL1, KCNJ5, IL22RA1, KMT2E, ABL1, OXTR, ACTR2, MIRLET7A1, ASH2L,
PMEPA1, GABRA3, MIR124-3, MTA1, NOB1, EFNA3, CDC73, NHEJ1, CSF3R, RECK, AGA, MMP7, TERC, LMO4, SON, SLC22A7, LY6K, AR, NUS1, MSH6, DRD2, DNMT3B, NEFL, VHL, PDCD4,
HBA2, DPP7, GNAL, SCN4B, ZAP70, ZNF460, AUP1, ALPL, NES, CDC7, PRKCA, TFPI2, DAO, OPRM1, ICAM3, FCGR3A, RTEL1, STATH, CEP290, GLI3, TLE1, F9, SYN1, SLC10A1, NAT2,
SH3YL1, PECAM1, GZMK, IKBKG, GRB2, GSTT1, SULT1A1, ARSG, NTRK2, IL1R1, PDE3B, NR3C2, DPYD, KLF2, SH3TC2, DHX32, DYNLL1, B4GALNT3, ENG, CXCL16, CACNA1C, LALBA, KRT85, PPIL1, IGFBP5,
CYP2E1, PCSK9, CALCRL, BLM, TJP2, ST7, NTRK1, RAB5A, KRT8, RANBP10, CDKN2D, IFNB1, TRO, PAFAH1B1, NFKB2, SMURF1, MIR29C, FFAR1, DNAJB6, POLG2, CYP4V2, CRYBA1, FCRL3, ETF1, EGF,
RAD52, ERBB3, E2F1, EPM2A, COL4A1, DIPK2B, OXSR1, EZR, PEX5, CYP2C9, VTN, ENOX2, FKBP5, CRTC1, SDC2, PRODH, EPB41L2, LAMC2, TSG101, EFNA5, ACTN2, CDH23, C1QTNF1, WASL, CRYBA4,
SPP1, DGKA, ADAMTS4, UPB1, MMP2, PDHA1, ALK, NF2, GPC3, SLC7A5, EIF5A2, BCAR1, DTL, IFITM1, HACD3, PSMC3, ANLN, SLC22A11, CD177, BECN1, NR1I3, CAB39, CES1, TPM1, PAPSS1,
LIN28A, TICAM1, STARD3NL, HES1, SLC12A2, MYLIP, ISL1, KCNMA1, CD1B, EHMT2, CX3CR1, TNFRSF8, PRMT2, APAF1, SIX1, GRIK4, RBFOX1, PDE4B, SIRT6, TP63, LRIG2, GJA1, DMD, CREB1, CLEC4M,
IRF3, SGCE, FANCE, GAP43, VAV1, KCNH5, GPER1, LRP5, ABCB6, YKT6, DUSP1, GSTM2, ALOX12B, ASF1A, LOXL2, MGAT5, RBM3, EIF4EBP1, DIPK2A, PINX1, PRF1, MYC, THEMIS, S1PR5, PRPF31,
MAP3K3, MAPT, IRS3P, GKN1, CD209, CASK, FBXO11, PAH, SFTPB, ERCC3, PSMD2, NCOA3, ANK1, STON2, EMP2, CADM1, NBN, CEMIP, PITX1, HDAC5, CCN5, ABCB1, DCAF1, VDR, RPS18,
SMAD7, DSG3, TRG, AQP1, SRSF3, AXIN1, MVP, NUP107, PPP1R15A, SOD2, RNU4ATAC, HSPA5, ERCC5, IL17RA, DCN, CRY2, MCOLN1, ACADM, ARR3, CFTR, EVC2, DUSP18, MAP6, PSMA7, CD46,
MELTF, S100P, TSC2, MYH6, CDKN2B-AS1, IL11, MAOA, ETV6, MIR1285-1, PRAME, SLC35F6, HRH4, HIBCH, PPARD, BHLHE41, MYO1C, SREBF2, LDOC1, ATP6V1H, PLXDC1, DMBT1, PRMT1, GJB3, KIAA1549, SLC29A2,
HPSE, NET1, ANKRD1, IRF1, CREBBP, INHA, MYB, MIR181B1, SLC6A4, WASF2, FOSL1, MCCC1, CDO1, FCGR2A, CA9, PARP1, SRPX2, DNMT3A, CHRNB4, HPS6, DDC, FBN1, FSHR, SMARCAL1, SPINT1,
UGT1A1, ILDR1, RDH5, CANX, CCR1, SLC30A8, SRY, TPM2, DNAAF4, ADAR, TPX2, HDAC6, ARSK, EFEMP2, GNA13, ACHE, AZGP1, MIR142, ITPR3, MBL1P, PTEN, GATA2, KDM1A, AURKC, TERF2,
SLC46A1, FYN, AURKA, BCL2L11, S100A7A, NR1I2, LGI2, RBP2, USP7, CREBZF, RP2, MT-TL1, PDIA2, FECH, CSTA, GRIN1, DNMT1, NANOG, SLC5A6, RUVBL2, ACP1, APC, CASP9, KRT5, PRKD3,
MIR222, MEG3, ZBTB7A, FANCI, PSEN1, WFDC2, CSNK1E, AGAP2, TNFSF13B, HES7, ASF1B, RELA, HTR3B, SLC5A5, RS1, INPP5D, KCNQ4, CYP17A1, CLOCK, BOLA3, PRKAR2A, TFPI, CXCL10, MSTN, RUNX2,
ATRX, ILK, DAPK1, CDKN1C, HLA-C, MRX82, LYVE1, VASH1, DMPK, COL18A1, CDKN3, PCNA, FSHB, TP73, SOS1, GDF15, STAT1, FXYD4, BMP15, TOMM70, PDLIM5, F2RL1, NPTX2, ARHGEF1, FGG,
PSRC1, BSND, SLC6A8, PROM2, CTDP1, DGKB, CAPN2, PSENEN, PLA2G10, MIR93, SSX1, PLP1, SFRP1, ERRFI1, TNFRSF13C, MCL1, LGALS1, BUB3, TERF1, MYO1B, HUWE1, SMAD5, IFNA1, MED25, DAP3,
CD28, HTR2B, CSNK2B, SLC44A4, DHFR, ROR2, RTN4, CUX1, TRIM28, MIR29A, FAM161A, DEFB103B, FOXP2, HAND1, CASP1, GADD45B, MICB, MIR203A, GFAP, LEF1, TRPC6, APOE, TXNRD1, P2RX2, TBX19,
CLCN5, RANBP9, KCNE2, ATXN7L3, NPPB, EVC, RASGRP1, SLC9A2, ACSM1, FUT2, RBPJ, MARK3, GAN, IL1B, GRPR, PDE5A, IL17F, GPR17, ANAPC16, LAMB2, DIO3, SERPINE1, CYP2B6, KCNJ2, PITX2,
PPFIA1, LRP8, FAS, MUC1, PDCL3, AHSP, PRPF40A, MYO9B, ABCC6, FLG2, MOG, PEBP1, ABHD5, HNRNPM, REV1, ETS1, NFE2L2, FCER2, VIL1, RGS2, CLPTM1L, YY1, KDM6B, ABCG8, KDM4D,
F5, CAPNS1, GLI1, SSU72, ERV3-1, CACNA1S, PRKCD, CASP8, TRIM25, BMP4, VIP, COL4A4, NPSR1, KCND2, ATXN2, LIG4, ENPP1, DRD4, ITGB7, PANK2, NR3C1, CERK, OVOL3, RAPGEF4, FCGR1A,
NKX2-5, NDUFV1, FEZF1, HP, THPO, SLC17A5, CYP1B1, YAP1, PLAUR, FRAS1, GLRA2, TFCP2, CLEC2D, DCX, UQCRC2, PIK3CB, GFER, BAG1, NCK2, DEFB1, LEP, MYLK, EPCAM, WNT3A, MT-ND4,
CLTC, PRKCQ, AZF1, SF3B1, SOX2, TIMP1, KIF4A, AMPH, GLE1, FOXE1, SRC, FOXA1, TRAF4, DEF6, G3BP1, STAT5B, RASA1, FBXL3, GATA6, SEPTIN6, LRRK1, ST14, LY96, SLC2A1, TAB2,
MSH2, SEPTIN7, ACTN4, TIMM23, GNA12, TP53, MYOC, YWHAG, ZNF384, ITGAV, SOCS1, CIB2, PDCD6IP, IGF2R, AVPR2, HBE1, NAT1, MYOF, SLC3A1, SIK1, RUVBL1, TGFB1, C1GALT1, PHLPP1, ABCG2,
VWF, MKNK1, HOXD13, CCNE2, BPIFA1, ING2, GYPB, URGCP, ARHGEF11, NLGN4X, PROKR1, CEACAM6, TPO, MECP2, TIAM1, ABCB11, TGIF1, CTSG, PTGIR, CHMP2B, RECQL4, PRMT5, SUMF1, LOC643387, CD36,
DRD1, CCK, FRMPD2, TCF3, NUF2, KRT6B, TCN2, GBP1, RHOC, ITGA5, PLCH2, NLRC5, TNF, C1QBP, SPTLC3, POU5F1, FGF9, MYCN, RHD, CXADR, KIF5A, MPO, BOLA1, HIPK2, OGT,
TCF4, ARFGEF1, SMAD4, MAP2K1, IL27, CYP1A1, NQO1, VAC14, UCP1, HMCN1, CTSO, DEFB4A, TGFBR2, TARBP2, ETV1, HMMR, CPAP, RCOR1, ERI1, ITGA1, PSTPIP1, MIR106A, WARS1, SERPING1, GNRH1,
GTF2F1, P2RY12, GATA4, MYO5B, SLC45A2, PSMD14, ADORA2A, TNFRSF11A, GTF3C1, ADGRV1, MAL, AGRP, FN1, TGFBR1, MIR210, MYRIP, MST1R, IGSF11, SPTBN2, KIR3DL2, MIR146A, NRG1, BDKRB2, CEACAM3, ZFHX4,
COL4A5, ORAI1, TTBK1, GABRG2, PER3, BIRC3, ZG16B, ACP3, NDUFS2, JUN, ERCC6, AKR1C3, GOLGA4, UGT1A9, ALDH1A1, MAPRE1, JUND, MAPK8, LAPTM4B, EEF1A1, CACYBP, TRPC5, KHDRBS2, CD151, C4A,
BDNF, WNK4, TMEM8B, IFNGR2, HRH3, SHH, DNAJB11, RHEB, CDKN2C, NOTCH3, BAD, ITPKA, IRF5, RTN1, NHLRC1, KRT10, APP, FANCM, SP7, MTRR, HSD3B2, RBM10, NTF3, MELK, TMEM97,
NDUFB2, KMT5A, GALNT11, GTF2IRD2, FLG, LRP2, NTRK3, PCDH19, F2, EPHA3, ERO1A, PSIP1, CHODL, CARD10, CD93, EFHC1, MUC2, SFXN2, MAMLD1, PLEKHA7, NGFR, GLUD1, GLUD2, NDC80, TRPM7,
CCL20, MFAP2, PIK3CA, SHOX, CFI, PNKP, CHCHD4, SDHB, MLH1, PANX1, UROD, LPA, NAGLU, TRB, ERAP1, C1QC, SGCG, PPP1R13B, CUL3, CELF1, CD3E, IL19, BCYRN1, MT3, NEFH,
ARX, LANCL2, TIPE2, ENHO, HSPB2, EIF2S1, GAD2, DDAH2, TNNC1, UGT1A, CYP21A1P, HTR2C, BMP1, SPG11, EIF2A, CR2, CENPF, MAPK8IP1, CASP3, U2AF1, IL33, PQBP1, CTSB, MIR204, ZFP36L1,
MFN2, NPR2, NEDD8, RETN, PVR, JAK1, CES2, TPD52, NCR1, TMC6, BNIP3, INPPL1, UBE2I, BAX, PKLR, ZEB2, DST, F2R, AIPL1, TGFB1I1, ATP1A2, STIM1, KPNA2, DYRK2, CPE,
CHCHD5, CCN2, RAPH1, SMC3, JAM3, PRPH2, SIRT3, RHCE, HPGD, AMACR, NTN1, CD3D, WNK1, AMH, PACRG, FOXL2, COL10A1, INTS6, CLEC12A, HTRA2, ZNF317, SIRT5, LHCGR, MRC1, ESR1,
SERPINB5, CAPN1, RPS6KA3, LCP1, MAP3K8, NCOA2, ARHGAP45, ARID1A, MME, DISC1, KLRK1, CTSD, XPO1, ABCA1, HSP90B1, PODXL, MAP3K7, JAG1, MET, MIR335, CAMK2N2, ETFDH, CD34, CMIP, MIR21,
SST, UBE2C, TYR, MAP4K1, SSX2, BRPF1, NDRG4, OTX2, HCK, MIR17HG, KCNJ1, BCL6, TXNDC16, TNK1, CTSL, ID3, CASP5, RPA2, APOD, CYP2A6, PPP1R9B, TM4SF1, SAA1, BANF1, UMOD,
B4GALNT1, NIBAN1, IL4I1, LRRK2, SOCS3, CHRM1, C4B, C3, KNG1, ERCC2, HPS1, MAPK3, DAXX, BMP7, PLAT, FANCC, PDGFD, TF, GRM3, CBL, CHUK, CCR7, TNFSF10, MYOD1, PRNP,
TAB1, NSD1, CNR1, CDC50CP, FUT1, PLCB2, DPY19L2, BACE1, IFIH1, CTH, CEACAM8, NAAA, PTGFR, BUB1, BGLAP, HOXB4, APOH, PHF10, NRP1, FGFR1, CDH5, ELAVL1, MAPK10, MARK4, GDF5,
ITGB3, SGO1, PRPF6, PRKAR1A, MIR301A, GSK3A, TNNI3, MARK2, PLK1, MDM2, NAA40, EPHA5, CYB5R3, KIR2DS2, WWOX, GALNS, ICOS, RAD51, MDK, GCM2, GSTO2, GP1BB, IL12RB1, BAK1, CHEK2,
DYM, CTNS, MIR122, HIF1A, FBLN5, PINK1, LYNX1, HSD11B1, NLRP1, TNNI2, COL2A1, PRKG1, EPHB4, RYR2, S1PR3, AXIN2, CD24, DEPP1, ALMS1, HIF1AN, COL4A3, ARMS2, RMRP, KRAS, PLCD1,
LYN, CBS, IFI16, AQP11, YIPF4, CAMK2G, BMPR2, NPAP1, SLC6A3, NFU1, GSK3B, MTREX, WT1, ASPH, DAZL, CARTPT, ARHGEF4, ZCCHC12, CRBN, DRG2, BMI1, IL12B, PTHLH, LRIF1, CD226,
NR5A1, AGXT, IRF8, CD3G, PPP1R14A, SELENON, EIF4E, ZCCHC17, DIO2, ADAM10, ARSL, TAS1R3, SLC6A2, ELF3, EXT2, BCL2, HUNK, HSD17B10, CNTF, ETV3, IL23R, PAEP, GJA8, AKR1B1, LINS1,
TXN, FZD8, SPIRE1, UBE3A, CPP, SYP, PASK, SMUG1, UNC13D, DPF3, GCGR, CALM1, SCGB2A2, RBM17, TRPM8, ABCC4, NCOR2, DGCR8, MPZ, XRCC6P2, DYNLT1, KLK3, PKP1, CCNG1, CNP,
POMC, CNBP, ILF2, FSCN1, CAV3, MPV17, MIR224, CCND1, XRN1, AKAP12, GJB1, MZF1, MIR155, F10, FCAR, C1QA, PI4KB, AQP4, NCSTN, SLC9B1, CDK5R2, CCNT1, ST6GALNAC3, TRPM2, L1RE1,
LGALS9, RIGI, MAZ, ANXA2, HEXB, HMOX1, ENPP2, CRYAB, VRK2, PADI2, PLA2G4C, NEK6, TFF1, MAD2L2, UQCC3, CA2, RCC1, HEXIM1, NDUFS1, TYK2, ID2, SNW1, PAX7, PTP4A3, ITGA2,
DPP6, GSN, SULF1, XRCC6, CD38, MEN1, SLAMF1, TLCD3A, CPEB1, CXCR1, DDIT4, RRN3, HGD, SMAD3, MALT1, MARVELD2, CD81, FGA, PPP1R1B, CCM2, STC2, NR2E3, PHF8, ACE, ALOX12,
IFT20, SCN5A, CCL2, SLC10A5, GNE, RARG, CENPI, PKD2, FLOT1, PGR, OPRD1, DCSTAMP, HSF1, ACOD1, ADPRS, TAL1, IGFBP7, ADGB, S100A1, KCNMB4, B4GALT7, APEX1, HSD11B2, AMHR2, OXCT1,
UGT8, MIF, TRPC1, RARB, SMN2, CYP3A4, SELP, PTK2, TLR3, FIG4, NR1H4, IAPP, NODAL, SLC34A2, IKBKB, TMPRSS4, GIPC3, MTMR2, USF1, MUC6, ISL2, TACSTD2, MXD1, TRIM27, SLC1A2,
PRKACB, MMP19, ANKS6, BNC2, CNTN2, SNCAIP, WNT5A, KCNK3, SERPINA9, ASCL1, RNASET2, COCH, TBP, PRKAB1, TGFBR3, OVOL1, TPP1, ANXA5, MIR182, SERPINA3, EDAR, H19, EGFR, PLA2G4A, CXCL8,
IL6R, PCNT, MPL, SGK1, APOC1, PROKR2, BAIAP2, NOTCH1, HNRNPA1, LIMS1, BRCA2, DDIT3, ACTL7A, ADAM9, SLC12A8, RHOA, DTNBP1, GIT1, ANG, HAVCR1, PDGFRB, KCNJ4, CD244, HPRT1, GNRHR,
OTX1, KCNN4, CHEK1, ERBB2, PTPRZ1, PCBP2, UBE2N, FAP, ALOXE3, HOXA10, OVOL2, HSPB1, PHIP, HDAC10, ILF3, CYBA, HAS2, MIR24-1, PFKFB4, PMEL, HTR4, RPGRIP1, SFTPC, PRSS8, CAP1,
SNX27, COMT, RARA, ACADS, SLC22A12, NUDT1, CNTN4, ANP32E, IL18R1, JAK3, ARF1, TRAF6, MIR200A, ARSA, PRAF2, FLNB, PYGM, STAT5A, G6PC3, PDGFRA, AGPAT5, CDK5RAP2, AVPR1A, PROS1, ITGB5,
OPTN, IYD, PSEN2, AGT, MTHFR, CHGA, LAMTOR5, MTM1, PHEX, NME1, TNFAIP3, MMP9, CEBPB, PADI3, GNL3L, HMGB1, IMPDH2, TNC, FOXO3, CD1A, PPID, NR1H2, MMP13, SLC25A6, SPINK1,
PLIN1, MLF1, PREP, ATP2A1, PDE4D, CHI3L1, POP5, MIR486-1, KSR1, HLTF, SDCBP, DAB2, OXT, MAOB, PSMA4, PTGDS, LTF, XBP1, CLEC4E, TIE1, PABPC3, KRT6A
